layer 5 of InsCx
Mus musculus, Enrichr library Allen Brain Atlas

Set type: genes expressed above or below the brain average in a brain structure
Resource: http://www.brain-map.org/

Up-regulated or higher (301):
Klhl36, Gng2, Ppp2r2c, Zdhhc9, C11ORF57, Cask, Scn11a, Bok, Abl1, Arhgap25, Trappc2l, Pir, Gnb4, Ciao2a, Egr4, Pick1, Grm3, Chac1, Chmp4c, Omg, Dyrk1a, Nudcd3, Naa16, Pkdrej, Sel1l,
Dut, Terf2ip, Pdlim5, Brd7, Pdlim1, Gask1a, Dusp3, Ankra2, Pde6d, Mst1, Aco1, Muc15, Zfp366, Tbrg1, Ppp1ca, Klk9, Hnrnpf, Mocs2, Rbm19, Naa25, Ctnna2, Tlx2, St6gal2, Ankrd34a, Cwc22,
Wdr12, Pou2f2, Tmeff1, Hgs, Vps8, Lamb3, Recql4, Fat3, Arfgef1, Cnot1, Mixl1, Tmem64, Ier3, Clspn, Clk2, Dhx34, Afg1l, Zfp697, Traf4, Utp25, Kat2a, Htr2a, Cant1, Ppm1g, Pdgfa,
Aggf1, Hs3st2, Spire1, Cox19, Hace1, C5ORF52, Tmem120b, Gpr68, Polr2k, Fcer2a, Leng9, Tgif2lx1, Acbd6, Ssbp3, Ppp2cb, Ino80, Tpd52, Asah1, Abtb1, Armc8, Zfp830, Mtpn, Ccdc116, Akap7, Aff3,
Paics, Dhrs3, Tfpt, Alg6, Gimap8, Tmem63c, Zmynd15, Blnk, Cdyl2, Cwc25, Rnf151, Bnip3l, Cacna1b, Pex5, Vps53, Ndfip2, Lasp1, Pcdha9, Hint2, Zfp647, Ppp6c, Ccdc25, Prph2, Grpr, Zc3h6,
Vmp1, Tnnc1, Fjx1, Evi2b, Rufy4, C10ORF90, Bcas2, Tyrobp, Srr, LOC100129361, Diablo, Fbxl2, D130043K22Rik, Klk5, Cpsf3, Wsb2, Afap1l1, Vps72, Adam10, Ppt1, Urgcp, Phyh, Marchf5, Dkk2, Dhx57,
Akap6, Mindy4, Efna1, Wnt11, Smyd3, Kiss1, Bcat2, Gfra2, Eipr1, Vta1, Sh3gl3, Plk4, Cyb5b, Cdipt, Ndst1, Ppp1r35, Trappc6b, Ap3s1, Rbm26, Dstn, Timm8b, Dab2ip, Rnf130, C4ORF26, Rab7,
Ephb6, Mmadhc, Thoc3, Fam110c, Polr3h, Aldh3a1, Add1, Disc1, Hes1, Col19a1, Fli1, Ankrd13c, Gjb4, Nagk, Dnmbp, Flrt1, Pon3, Ubl5, Gtf2f2, Pdia3, Col24a1, Pdia5, Vkorc1l1, Golm2, Arhgap19,
Ap1g1, Zc3h14, Nt5c, Fam120a, Atxn7l3b, Akirin1, Cnnm3, 4833439L19Rik, Hgf, CCL21, Six1, Smpd1, Rdh12, Nudt14, LTO1, Lgals12, Actr2, Aga, Lrriq1, Bnip3, Mrpl44, Acvr1b, Plod2, C1ORF185, Hoxa3,
Apom, Slc49a4, Sdk1, Larp1, Dolpp1, Ager, Adamts9, Chsy3, Vps52, Ndufc2, Stub1, B4galt6, Pik3r1, Ccdc81, Ttc7, Psmd7, Ralbp1, Sema4f, Pik3r5, LOC102723545, Chmp1a, Tnr, Cops8, Kctd11, Cwh43,
Gtf2h3, Myrip, Tmem97, Eloc, Gbp5, Tax1bp1, Slitrk5, Samd4b, Pcdha12, Usp10, Wdr4, Snx18, Dnttip2, Prkci, Psma7, Pdlim7, Crk, Fbxo42, Selplg, Mrpl27, Actn4, Rcan1, Thra, Pak5, Ndst2,
Emid1, Crnkl1, Ddost, E2f3, Myl4, Cdh10, Ppid, Vps37a, Riok3, Rusc2, Ccdc59, Ypel3, Gng3, Eefsec, Wdr74, Zfp637, Ppfia3, Nanos2, Lins1, Rnf138, Dock3, Sbno1, Fat1, Tmem11, Epn2,
Exosc2

Down-regulated or lower (300):
Tmem45b, Trim56, Aqp4, Actr5, Nrf1, S100a16, Lmx1b, P2rx6, Cdh23, Tmem176a, Arhgap12, Wdr31, Hormad1, C16ORF62, Masp2, Wnt2b, Avil, ZNF627, Serping1, TAS2R16, Sntb1, Tmem41a, Hopx, Ttyh2, Tie1,
Wfdc9, Id1, Coq7, P2rx5, Pmp22, Adora3, Hmgcs2, Atp5pf, Gpc5, Rarres2, Naga, Ccdc146, Lgals2, Pou4f1, Tifa, Gsdmd, Pabpc5, Zpbp, Or51e1, Crebl2, Hyal1, KIAA1804, Mfsd6l, ZNF566, Itih3,
G6pdx, Chrm5, Prrx2, Ccnd3, Mfng, Wnt6, Atp7b, Or1j1, Mageh1, Ttk, Slc29a1, Sp1, Tead1, Lhx5, Spink8, Pigt, F3, Nif3l1, Prkca, Slc38a4, Slc13a3, Mogat1, SERPINB1, Chtf18, Rcan3,
Tmem106c, Parva, Pbxip1, Gfap, Fam170b, Mier1, Unc13c, Cideb, Cenpi, P3h2, Crygn, Suv39h2, Pank2, Adamts1, G3bp1, Get1, Serpinf1, Grid2ip, Rgs16, Fbxl4, Foxl1, Txnrd1, Cpt1a, Lyrm1, Dlec1,
Odf1, Pcnx3, Lmbr1l, Adpgk, Cp, Ccdc137, Dpysl3, Kcnh8, Nol7, Lgals3bp, ERVFRD-1, TAS2R60, Sgcg, Mrap2, Igf2, Slc15a5, Cd69, Pde6b, Ttc38, Krt81, Odad1, C1ORF228, Suox, Tacr3, Mmp15,
ZNF502, Depdc1a, Il17rb, Cryba4, Higd1a, Zfp521, Surf6, Ikzf2, Zfp423, Dcn, Cfl2, Hc, Adgrf4, Lax1, Kif6, Mill2, Ces4a, Tespa1, Ttc4, Atad5, Srebf1, Slc18a2, Pard6g, Kctd8, Krtdap,
Fbxl13, Tmprss11f, Pigh, Abat, Cln6, Baiap3, Chd7, Rec8, Creb3l1, Lrrc3c, ZNF726, Gcsh, Amigo2, Glis3, Phf20, Glra1, Cyp26b1, Rc3h1, Pim3, Ptger1, Pla2g7, Lrat, Slc4a9, Nr1h3, Slc25a15,
Cars1, Jund, Htr2b, Rassf4, Dlk1, Isca2, Clic6, Mettl21a, Erich6b, Scn7a, Slc11a2, Grb10, Slc23a3, Ldlr, Mmp7, Gtpbp10, Eif1b, Stx18, Fam181b, Slc29a4, Shd, Gli2, Acbd7, Itga3, Dppa4,
Amy2b, Stat4, Vwce, Il17rc, Tspan8, Arhgef10, Gast, Elf2, Daam2, C2ORF61, Msto1, Apeh, Avp, Ell3, Npr1, B3gnt5, Mcm8, Atp13a4, Ptch1, Pabir2, Tpcn2, Kcnj16, Mid1, Snx22, Heatr6,
Gabra2, Trpm3, Dsg3, Zcrb1, Tube1, Ahcyl2, Itga2, Thsd4, C2, Rinl, Slc16a3, Zfp30, Mtm1, Elof1, Osbpl7, Sil1, Dnajb13, Slc4a2, Ghrh, Alpk3, Cyb561d2, Tbc1d16, Glb1l3, Slc25a34, Pappa,
Rft1, Mki67, Micall2, Tjp3, Tanc1, Slc26a5, Gucy2f, Mxra8, Tmx1, Amtn, Cachd1, Ctxn2, Slc17a6, Pafah1b3, Gjb6, Pde6c, Tektl1, Lrig1, Tmem14c, Agtrap, Rpgr, Kdm2b, Sparc, Trim28, Notch2,
Fam184a, Tspan6, Taok2, Slc2a4, C16ORF54, Pkd2l1, Wnt8b, Pde1c, Vcl, C1ql2, Stat3, Kcnd3, Upk1b, Maoa, Prr18, Orc3, Mapk15, Mgp, Cfd, Serpind1, Cmtm8, Igsf10, Vsig10, Caprin2, Mc3r
